microRNA set: metanephric ascending thin limb development
Species: Homo sapiens
Database: miEAA, miRPathDB GO Biological process mature

microRNAs (4):
- hsa-miR-4763-3p
- hsa-miR-1207-5p
- hsa-miR-4467
- hsa-miR-6820-5p
